Bartter disease type 3
Xenopus tropicalis, Alliance of Genome Resources disease annotations

A Bartter disease that has material basis in homozygous or compound heterozygous mutation in the kidney chloride channel B gene (CLCNKB) on chromosome 1p36.

Identifier: DOID:0110144
Synonyms: BARTS3; Bartter syndrome, classic; Bartter syndrome, type 3
Parent terms: is a Bartter disease
Evidence codes: IEA electronic annotation

Associated genes (1):
- clcnka (chloride channel protein ClC-Ka): implicated via orthology, IEA based on CLCNKB (Hsa), Clcnkb (Mmu)
